Organism: Mus musculus
Source: miEAA, GO Annotations indirect mature

microRNAs (2):
- mmu-miR-181a-5p
- mmu-miR-124-3p

microRNA set: positive regulation of heart growth (GO:0060421)
